# protein deubiquitination

Organism: Macaca mulatta
Source: Gene Ontology annotations
Aspect: biological process
Evidence codes: IEA electronic annotation

The removal of one or more ubiquitin groups from a protein.

Genes annotated directly: involved in, IEA (75):
USP45, ZRANB1, JOSD2, USP50, USP37, USP4, USP49, LOC106996741, OTUD6B, USP31, USP21, USP25, USP51, OTUB1, OTUD6A, USP54, USP34, USP19, USP38, USP47, G3BP1, USP33, USP2, ZC3H12A, USP14,
USP8, USP13, LOC114675428, A0A5F8ALB9, BAP1, USP43, USP16, STAMBP, USP42, USP44, OTUD5, USP36, OTUB2, STAMBPL1, USP11, OTUD3, USP28, VCPIP1, USP5, UCHL3, USP27X, USP22, USP26, USP1, OTUD4,
USP53, USP30, ATXN3, USP15, TNFAIP3, USP46, USP9Y, CYLD, USP18, USP48, USP40, USP10, UCHL5, USP3, USP12, USP29, JOSD1, USP32, OTUD1, USP7, USP24, USP39, USP35, USP20, USP9X

Further genes annotated to more specific terms (12):
- ABRAXAS2 (abraxas 2, BRISC complex subunit)
- BRCC3 (BRCA1/BRCA2-containing complex subunit 3)
- MINDY3 (MINDY lysine 48 deubiquitinase 3)
- MINDY4 (MINDY lysine 48 deubiquitinase 4)
- MINDY4B (MINDY family member 4B)
- OTUD7A (OTU deubiquitinase 7A)
- OTUD7B (OTU deubiquitinase 7B)
- OTULIN (OTU deubiquitinase with linear linkage specificity)
- PSMD14 (proteasome 26S subunit, non-ATPase 14)
- SHMT2 (serine hydroxymethyltransferase 2)
- SPATA2 (spermatogenesis associated 2)
- YOD1 (YOD1 deubiquitinase)

Identifier: GO:0016579
Synonyms: deubiquitination; protein deubiquitinylation; protein deubiquitylation
Parent terms: is a protein modification by small protein removal
Child terms with annotated genes: monoubiquitinated protein deubiquitination (7); protein K29-linked deubiquitination (3); protein K11-linked deubiquitination (11); protein K6-linked deubiquitination (2); protein K63-linked deubiquitination (23); protein K48-linked deubiquitination (21); protein deubiquitination involved in ubiquitin-dependent protein catabolic process (5); protein linear deubiquitination (3); protein K27-linked deubiquitination (3); protein K33-linked deubiquitination (4)
